lipoic acid binding
Rattus norvegicus, Gene Ontology annotations

Binding to lipoic acid, 1,2-dithiolane-3-pentanoic acid.

Identifier: GO:0031405
Parent terms: is a fatty acid binding; is a heterocyclic compound binding; is a sulfur compound binding
Aspect: molecular function
Evidence codes: IPI physical interaction

Genes annotated directly (1):
- Insr (insulin receptor): enables, IPI with lipoic acid PMID:17274632
